# retinitis pigmentosa 69

Organism: Homo sapiens
Source: Rat Genome Database disease ontology annotations
Evidence codes: IAGP association of genotype and phenotype

A retinitis pigmentosa that has material basis in mutation in the KIZ gene on chromosome 20p11.

Genes annotated directly (1):
- KIZ (kizuna centrosomal protein): IAGP from ClinVar; IAGP from OMIM; IAGP from ClinVar PMID:24680887; 2 more

Identifier: DOID:0110410
Synonyms: KIZ-related condition; KIZ-RELATED DISORDERS; KIZ-RELATED RETINOPATHY; RP69
Parent terms: is a autosomal recessive disease; is a retinitis pigmentosa
